# pm1

Organism: Caenorhabditis elegans
Source: Alliance of Genome Resources curated wild-type expression

first layer pharyngeal muscle cell.

Genes expressed here (18):
- inx-6 (Innexin-6): (Nematoda Life Stage, in situ reporter) PMID:19621339
- rga-3 (Rho-GAP domain-containing protein): (Nematoda Life Stage, in situ reporter) PMID:11997343
- inx-8 (Innexin-8): (Nematoda Life Stage, in situ reporter) PMID:19621339
- ser-2 (G-protein coupled receptors family 1 profile domain-containing protein;Tyramine receptor Ser-2): (Nematoda Life Stage, in situ reporter) PMID:14568548
- lev-11 (Levamisole resistant protein 11;Tropomyosin;Tropomyosin isoforms a/b/d/f;Tropomyosin isoforms c/e): (Nematoda Life Stage, in situ reporter) PMID:11676537
- inx-10 (Innexin;Innexin-10): (Nematoda Life Stage, in situ reporter) PMID:19621339
- prdx-2 (Peroxiredoxin prdx-2): (Nematoda Life Stage, in situ reporter) PMID:25640076
- ceh-22 (Homeobox domain-containing protein;Homeobox protein ceh-22): (Nematoda Life Stage, immunohistochemistry) PMID:7925019; (Nematoda Life Stage, in situ reporter) PMID:14738885
- inx-20 (Innexin): (Nematoda Life Stage, in situ reporter) PMID:19621339
- hlh-29 (BHLH domain-containing protein): (Nematoda Life Stage, in situ reporter) PMID:17258327
- inx-11 (Innexin;Innexin-11): (Nematoda Life Stage, in situ reporter) PMID:19621339
- des-2 (Acetylcholine receptor DES-2-like protein;Acetylcholine receptor subunit alpha-type des-2): (Nematoda Life Stage, in situ reporter) PMID:9860996
- inx-1 (Innexin): (Nematoda Life Stage, in situ reporter) PMID:19621339
- ncs-1 (Neuronal calcium sensor 1): (Nematoda Life Stage, in situ reporter) PMID:11343658
- K05B2.2 (RAB6-interacting golgin;Ras-associating domain-containing protein): (Nematoda Life Stage, in situ reporter) PMID:24098140
- ceh-34 (Homeobox protein ceh-34): (Nematoda Life Stage, in situ reporter) PMID:20713707
- inx-7 (Innexin;Innexin-7): (Nematoda Life Stage, in situ reporter) PMID:19621339
- myo-2 (Myosin-2): (Nematoda Life Stage, in situ reporter) PMID:7925019

Identifier: WBbt:0003744
Parent terms: is a pharyngeal muscle cell; is a syncytium; part of metacorpus
